GTP cyclohydrolase II activity
Candida dubliniensis CD36, Gene Ontology annotations

Catalysis of the reaction: GTP + 4 H2O = 2,5-diamino-6-hydroxy-4-(5-phosphoribosylamino)-pyrimidine + formate + 3 H+ + 2 phosphate.

Identifier: GO:0003935
Parent terms: is a GTP cyclohydrolase activity
Aspect: molecular function
Evidence codes: IEA electronic annotation

Genes annotated directly (1):
- RIB1 (GTP cyclohydrolase II): enables, IEA
